# hemoglobin H disease

Organism: Danio rerio
Source: Alliance of Genome Resources disease annotations
Evidence codes: IEA electronic annotation

An alpha thalassemia that has material basis in contiguous gene deletion of the hemoglobin alpha-1 (HBA1) and alpha-2 (HBA2) genes on one chromosome 16, and a defect, deletional or nondeletional, in either HBA1 or HBA2 on the other.

Associated genes (5):
- hbaa1 (hemoglobin, alpha adult 1): implicated via orthology, IEA based on HBA1 (Hsa), HBA2 (Hsa)
- hbaa2 (hemoglobin, alpha adult 2): implicated via orthology, IEA based on HBA2 (Hsa)
- hbae1.1 (hemoglobin, alpha embryonic 1.1): implicated via orthology, IEA based on HBA1 (Hsa)
- hbae4 (hemoglobin alpha embryonic-4): implicated via orthology, IEA based on HBA1 (Hsa), HBA2 (Hsa)
- hbba1.2 (hemoglobin, beta adult 1.2): implicated via orthology, IEA based on HBA2 (Hsa)

Identifier: DOID:0110031
Synonyms: alpha thalassemia, haemoglobin H type; alpha thalassemia, hemoglobin H type; alpha-thalassemia intermedia; haemoglobin H disease; haemoglobin H disease, deletional; HBH
Parent terms: is a alpha thalassemia
